regulation of hydrogen peroxide metabolic process (GO:0010310)
Mus musculus, miEAA, GO Annotations indirect mature

microRNAs (8):
- mmu-miR-297a-5p
- mmu-miR-34b-5p
- mmu-miR-421-5p
- mmu-miR-466d-5p
- mmu-miR-466i-5p
- mmu-miR-466k
- mmu-miR-466l-5p
- mmu-miR-96-3p
